Organism: Homo sapiens
Source: ChEA3 tissue library, colon
Content: genes co-expressed with the factor in samples of this tissue

Co-expressed genes (300):
GTF2IP6, HOXC12, BARHL2, CTAG2, EPHA8, TMEM183AP1, RP11-501C14.7, OR2H5P, KRT37, FNDC3CP, RP11-1021O19.2, DSG1, LIX1, RP11-536C10.20, RP11-536C10.9, RPS15AP36, CTC-412M14.6, WIF1, IFIT1P1, AL022345.7, LRATD2, KCNH7, RP11-17M15.4, LA16C-60G3.8, AC003958.1,
KRT41P, AK4P5, NF1P7, SYT9, ST6GALNAC4P1, RPL13AP, OR7M1P, ELAVL2, LRRC63, DLX1, OR2H2, GAPDHP22, MANSC4, RP11-810K23.10, LRRN3, SLAIN1, MAGEA6, TENM2, COL26A1, HSD3BP1, LIMS1, SMR3B, NXPH1, MED15P1, AC017079.3,
KNOP1P3, RP11-810K23.7, HNRNPA1, RP11-496I2.7, RIMS4, KRTAP19-3, ANP32E, RP11-576C12.1, C1orf105, CTC-235G5.2, SCML2, WDR38, NF1P4, FOXG1, FAM81A, MAGEA12, RP11-325P15.1, DPY19L2P5, RPLP0P1, TUB, MAGEA13P, TMX4, PPM1E, GLP1R, FXYD6P2,
RP1-149A16.16, AC005682.6, PODXL2, LA16C-4G1.4, PLAAT1, SLC25A24P2, HDGFL1, RP11-168A11.4, AK4P3, RP11-536C10.10, ILDR2, COX7A2P1, RP4-597N16.1, FREM2, RP11-810K23.9, HOXC13, AC017104.4, RBM11, RP11-38J22.2, NUDT11, NANOGNBP3, GPC4, BNIP3P17, CU104787.1, CTD-2008P7.5,
AC073415.2, ADCY1, IRX5, STXBP1, AMER1, MZT1, MTCO2P16, AL022345.10, RUMY4, RP11-536C10.15, ENSA, PHB1P5, CT45A11P, DBIP2, GINS1, RP11-296E7.1, RP11-326L17.1, SUV39H1, CYP4F27P, AP001331.1, MREGP1, GYS2, CENPL, VN1R71P, RADX,
ASPNAT, PHB1P6, MTATP6P16, RP5-935K16.2, LOC102724560, CTC-471J1.10, PCNPP1, RP11-146E13.5, MAP7D2, AC114776.1, DNM1P49, VAX1, CHML, RPRM, RP5-874C20.7, EEF1A1P39, MCF2, FTLP12, GNL3LP1, PRMT6, HDC, PRPF3, KRT32, CLCP2, VN1R108P,
ATPAF1, SNAP25, DACH2, TFAP2B, RPL12P30, SOX14, LA16C-60G3.5, RP11-573D15.1, CDX2, UBXN7, RP11-50D9.4, BSNDP2, CAVIN4, DCAF4L1, RP11-447H19.2, FAM171B, PYDC2, KPNA3, HAO2, LDHB, ALX1, FAM47DP, NF1P6, SEPHS1, SLC1A3,
CTB-161M19.1, TPX2, NUDT15, RPS11P1, CNTF, CSAG4, AC073850.6, RP11-536C10.5, SPIN4, CT55, RRH, SV2A, SLC25A6P5, RP11-115N12.1, RBM8A, STK38L, RFC3, FNDC8, SOX5, ESD, NPVF, AR, RP11-703I16.2, RP11-258C19.4, HS6ST2,
NUDT5, RP11-51F16.9, PLAG1, LDHA, PHF6, MATR3, GPR179, HUS1B, HPRT1, RRM1, ATP11C, BORA, HERC2P11, ZNF391, PPP3R1, UBE2U, ODAD4, AC004383.3, ELOVL2, TUBB8P4, TARS2, SMC1A, BLMH, SLCO5A1, PAX9,
AC021106.1, METTL9, SLC7A2, KRTAP19-5, CS, PHGDH, SSTR4, ZBTB12, POLE3, PAICS, DMRT1, VN1R81P, IPO5, RP11-370I10.4, NEMP1, SLC35B4, HOXC8, GXYLT1, H4C10P, MAGEB6, HCRTR2, C4orf46, RP11-580J4.1, CSAG1, RP11-460N20.7,
NRG4, UQCRHP1, SMC2, SNX18P2, RPL23AP76, DSPP, XPOT, MSH2, PDX1, LA16C-60G3.6, CENPA, NONO, RP11-565J7.1, BMI1, KRT38, HMGB1, RP11-216L13.21, PTGES3, IPO7, TOMM20, KB-1433G4.1, CKAP2L, E2F7, HPDL, RP11-472B18.1,
RASL10B, NANP, MRPL3, GTF3C4, KLHL13, MCM2, SKP2, LRIT3, RP3-336K20__B.2, RPS15AP9, CENPO, RP11-243J16.8, STK26, SPACA1, RBM20, NUF2, NODAL, AC018641.7, KRT35, UCK2, RP11-290L7.3, MAPRE1, LINC01556, GRB14, SERBP1

Transcription factor: HOXC11 (homeobox C11)
